microRNA: cfa-miR-628
Species: Canis lupus familiaris
Database: miRDB v6.0
Method: targets predicted by MirTarget, scored from 50 to 100; a score above 80 is most likely real

Predicted targets, score 80 to 90 (20):
AHCYL2, ANKRD50, ARIH2, ATG4A, CD59, CHCHD4, DNAJB4, FSD2, HMGB3, IFNGR2, MEF2C, MIMS2, MORC4, NOL4, PITX2, STK40, UTP3, VCAN, VPS13C, VTCN1

Predicted targets, score 90 to 100 (5):
PRTG, LOC484865, LSM14A, NR1D2, MIEN1

Transcript models since retired from RefSeq, score 80 or more (51):
XM_003640062, XM_003640247, XM_005616760, XM_005618124, XM_005621531, XM_005621532, XM_005622909, XM_005622910, XM_005622911, XM_005622916, XM_005630663, XM_005631125, XM_005631126, XM_005631127, XM_005631129, XM_005631130, XM_005632576, XM_005632577, XM_005633590, XM_005638841, XM_005638842, XM_005638843, XM_005639719, XM_005639720, XM_005639721,
XM_005639722, XM_005639723, XM_005641204, XM_005641206, XM_005641207, XM_005641946, XM_014106444, XM_014106593, XM_014110929, XM_014111637, XM_014111638, XM_014111639, XM_014112238, XM_014112239, XM_014112370, XM_014112371, XM_014114051, XM_014115480, XM_014115481, XM_014117416, XM_014120337, XM_014120759, XM_014122440, XM_533013, XM_536150,
XM_536971
